normal DNA content
Schizosaccharomyces pombe, PomBase single-locus phenotype annotations

A cell phenotype in which the amount of DNA measured in a cell is normal (i.e. indistinguishable from wild type).

Identifier: FYPO:0001383
Parent terms: is a normal level of substance in cell
Child terms with annotated genes: normal cellular mtDNA level (4)

Genes whose perturbation gives this phenotype (29):
- alm1 (nucleoporin Alm1): alm1delta (deletion, Flow cytometry data) PMID:23173672
- apc14 (anaphase-promoting complex subunit Apc14): apc14delta (deletion, Flow cytometry data) PMID:23173672
- cdc13 (G2/M B-type cyclin Cdc13): cdc13-245 (amino_acid_mutation, Not assayed or wild type, Flow cytometry data) PMID:12023299
- cdc18 (MCM loader): cdc18-172-577 (partial_amino_acid_deletion, Overexpression, Flow cytometry data) PMID:10589835; cdc18deltaCDK1-5 (amino_acid_mutation, Not assayed or wild type, Flow cytometry data) PMID:11606752
- cdc20 (DNA polymerase epsilon catalytic subunit Cdc20): cdc20-P7 (unknown, Not assayed or wild type, Flow cytometry data) PMID:9356477
- cdt1 (DNA replication licensing factor Cdt1): cdt1+ (wild_type, Overexpression, Flow cytometry data) PMID:11606752; cdt1-S360A (amino_acid_mutation, Overexpression, Flow cytometry data) PMID:11606752
- cek1 (serine/threonine protein kinase Cek1): cek1+ (wild_type, Overexpression, Flow cytometry data) PMID:26776736
- chk1 (protein kinase Chk1): chk1delta (deletion, Flow cytometry data) PMID:7796804
- cig2 (G1/S-specific B-type cyclin Cig2): cig2delta (deletion, Flow cytometry data) PMID:8455610; cig2+ (wild_type, Overexpression, Flow cytometry data) PMID:12093738
- crb2 (DNA repair protein): crb2delta (deletion, Flow cytometry data) PMID:23173672
- dad5 (DASH complex subunit Dad5): dad5delta (deletion, Flow cytometry data) PMID:23173672
- hsk1 (Dbf4(Dfp1)-dependent protein kinase Hsk1): hsk1-T291A (amino_acid_mutation, Overexpression, Flow cytometry data) PMID:9705352; hsk1+ (wild_type, Overexpression, Flow cytometry data) PMID:9705352; hsk1-K129A (amino_acid_mutation, Overexpression, Flow cytometry data) PMID:9705352
- hus1 (checkpoint clamp complex protein Hus1): hus1-14 (unknown, Not assayed or wild type, Flow cytometry data) PMID:7796804
- irc6 (recombination protein Irc6): irc6delta (deletion, Flow cytometry data) PMID:23173672
- liz1 (plasma membrane pantothenate transmembrane transporter Liz1): liz1delta (deletion, Flow cytometry data) PMID:15075270
- mad1 (mitotic spindle checkpoint protein Mad1): mad1delta (deletion, Flow cytometry data) PMID:23173672
- mal3 (microtubule-binding protein Mal3): mal3(135-241) (partial_amino_acid_deletion, Overexpression, Flow cytometry data) PMID:32441227; mal3(1-197) (partial_amino_acid_deletion, Overexpression, Flow cytometry data) PMID:32441227; mal3(1-241),Q89E (amino_acid_deletion_and_mutation, Overexpression, Flow cytometry data) PMID:32441227; 5 more
- meu1 (protein meu1-1): meu1delta (deletion, Flow cytometry data) PMID:23173672
- pht1 (histone H2A.Z-like protein Pht1): pht1delta (deletion, Flow cytometry data) PMID:23173672
- pin1 (peptidyl-prolyl cis-trans isomerase Pin1): pin1delta (deletion, Flow cytometry data) PMID:11707530
- pmr1 (P-type calcium transport ATPase Pmr1): pmr1delta (deletion, Flow cytometry data) PMID:23173672
- psl1 (pho85 family cyclin): psl1delta (deletion, Flow cytometry data) PMID:23173672
- rad9 (checkpoint clamp complex protein Rad9): rad9delta (deletion, Flow cytometry data) PMID:23173672
- rho1 (Rho family GTPase Rho1): rho1+ (wild_type, Overexpression, Flow cytometry data) PMID:8887550
- spo5 (meiotic RNA-binding protein 1): spo5delta (deletion, Flow cytometry data) PMID:23173672
- swi6 (heterochromatin (HP1) family chromodomain protein Swi6): swi6delta (deletion, Flow cytometry data) PMID:23173672
- syj2 (inositol-1,4,5-trisphosphate 5-phosphatase 2): syj2delta (deletion, Flow cytometry data) PMID:23173672
- tco89 (TORC1 subunit Tco89): tco89delta (deletion, Flow cytometry data) PMID:23173672
- vgl1 (vigilin): vgl1delta (deletion, Flow cytometry data) PMID:20547592

Further genes annotated to more specific terms (4):
- lon1 (Lon protease)
- var1 (mitochondrial ribosomal small subunit Var1)
- pnu1 (endodeoxyribonuclease Pnu1)
- bot1 (mitochondrial ribosomal protein subunit S45)
